type 1 diabetes mellitus
Rattus norvegicus, Rat Genome Database disease ontology annotations

A diabetes mellitus that is characterized by destruction of pancreatic beta cells resulting in absent or extremely low insulin production.

Identifier: DOID:9744
Synonyms: autoimmune diabetes; brittle diabetes mellitus; CHILDHOOD ONSET DIABETES MELLITUS; diabetes mellitus, type I; IDDM; IDDM1
Parent terms: is a autoimmune disease of endocrine system; is a primary immunodeficiency disease; is a diabetes mellitus
Child terms with annotated genes: latent autoimmune diabetes in adults (1); Wolcott-Rallison syndrome (1); immune dysregulation-polyendocrinopathy-enteropathy-X-linked syndrome (2); type 1 diabetes mellitus 2 (3); type 1 diabetes mellitus 5 (1); type 1 diabetes mellitus 7 (1); type 1 diabetes mellitus 10 (1); type 1 diabetes mellitus 12 (1); type 1 diabetes mellitus 17 (1); type 1 diabetes mellitus 20 (2); type 1 diabetes mellitus 22 (1); Wolfram syndrome (4); Mauriac Syndrome (1)
Evidence codes: HEP high-throughput expression pattern; IAGP association of genotype and phenotype; IDA direct assay; IEP expression pattern; IMP mutant phenotype; ISO sequence orthology; ISS sequence or structural similarity

Genes annotated directly (252):
- Abcc8: ISO from ClinVar PMID:10204114; ISO from CTD PMID:18025464
- Ace: ISO PMID:1336356 | disease progression, ISO PMID:9025006
- Ache: ISO PMID:2658981
- Acp1: ISO PMID:15586390 | onset, ISO PMID:11912546
- Adipoq: ISO PMID:19640330
- Adrb1: IEP PMID:21491159
- Ager: ISO PMID:10553500; ISO PMID:16969646; ISO PMID:18420491; 2 more
- Aif1: ISO PMID:18987644 | onset, IDA PMID:9391121
- Aifm1: ISO from CTD PMID:23499715
- Aldh2: ISO PMID:12706323
- Alox15: ISO PMID:17940120
- Aoc3: ISO PMID:12466139
- Apc: ISO from ClinVar PMID:1316610
- Apoa1: ISO PMID:9578960
- Apoa2: ISO PMID:9578960
- Apob: ISO PMID:1579407; ISO PMID:19171731
- Apoc3: IMP PMID:21670290; ISO PMID:1579407 | susceptibility, ISO PMID:16505251
- Apoe: ISO from GAD PMID:15118671; ISO PMID:22678621
- Apoh: ISO PMID:9472678
- Apom: susceptibility, ISO PMID:19007767
- Ash1l: ISO from ClinVar
- Avp: IAGP PMID:13995944; IAGP PMID:5692127
- Avp<di>: IAGP PMID:13995944; IAGP PMID:5692127
- B2m (beta-2 microglobulin): ISO PMID:11572996; ISO PMID:15446308
- Bach2: ISO from CTD PMID:18978792
- Bank1: susceptibility, ISO PMID:24342660
- Bche: onset, ISO PMID:17026497
- Bglap: ISO PMID:21041817; ISO PMID:9850345 | treatment, IEP PMID:31096652
- Bmal2 (basic helix-loop-helix ARNT like 2): ISO PMID:16893914
- Braf: ISO from ClinVar PMID:25741868
- Btc: susceptibility, ISO PMID:16683131
- C1qtnf6 (C1q and TNF related 6): ISO from CTD PMID:18978792
- C3: ISO PMID:3253105
- Casp12: IEP PMID:15855338; ISO from CTD PMID:23499715
- Casp3: IEP PMID:15855338
- Casp8: ISO PMID:12753807
- Casp9: ISO PMID:14617576; ISO PMID:17880769
- Cat: ISO from CTD PMID:15111504
- Cbl: IEP PMID:17082646
- Cblb: IDA PMID:12118252; ISO PMID:15629882; ISO PMID:18201552 | susceptibility, IAGP PMID:12118252
- Ccl11 (C-C motif chemokine ligand 11): IEP PMID:23049540
- Ccl2: ISO PMID:19092169 | onset, ISO PMID:11317664
- Ccl20: ISO from CTD PMID:21340626
- Ccl5: susceptibility, ISO PMID:16855620
- Ccr2: ISO PMID:10400139
- Ccr5: IEP PMID:15240727; ISO PMID:12145160
- Cd14: ISO PMID:10831941; ISO PMID:14614560
- Cd28: ISO PMID:15504310; ISO PMID:9410902 | onset, ISO PMID:11685455
- Cd36: ISO PMID:7544802
- Cd38 (CD38 molecule): ISO PMID:16459468; ISO PMID:16920929; ISS from MouseDO | disease progression, ISO PMID:12488956
- Cd40 (CD40 molecule): ISO PMID:22505539
- Cd40lg: IMP PMID:16611325; ISO PMID:15448088; ISO PMID:16505242 | treatment, IMP PMID:12419284; ISO PMID:26716812
- Cd69: ISO from CTD PMID:19430480
- Cd80: ISO PMID:19658094
- Cd86: ISO PMID:10679081; ISO PMID:12742378; ISO PMID:15356107; 2 more | onset, ISO PMID:18316361
- Cdk4: ISO PMID:10319860; ISS from MouseDO
- Cebpa: ISO from ClinVar PMID:19731081
- Cel: ISO PMID:10580419; ISO PMID:9536927
- Cfb: ISO PMID:19000152; ISO PMID:3907907
- Chi3l1: ISO PMID:18957531
- Chrm2: ISO from CTD PMID:18603373
- Clcn2: ISO from ClinVar PMID:25741868
- Clcn5: ISO from ClinVar
- Clec16a: ISO from CTD PMID:17632545; ISO PMID:18946483; ISO PMID:19221398
- Cp: ISO PMID:17603912; ISO from CTD PMID:20012460
- Crp: ISO from CTD PMID:20012460; ISO PMID:20012460; ISO PMID:22864910
- Ctla4: ISO PMID:16671945; ISO PMID:18443194; ISO PMID:8817351; 1 more
- Ctsb: susceptibility, ISO PMID:19664906
- Ctsh: ISO from CTD PMID:18978792
- Ctsl (cathepsin L): susceptibility, ISO PMID:19664906
- Cxcl10: IMP PMID:16339582; ISO PMID:16148094; ISO PMID:19046227
- Cxcl12: ISO PMID:12383202 | onset, ISO PMID:11334429; ISO PMID:14522095; ISO PMID:18793419
- Cyp27b1: susceptibility, ISO PMID:17223345; ISO PMID:17606874
- Cyp2e1: ISO PMID:12743671
- Cyp2r1: susceptibility, ISO PMID:17607662
- Ddit3 (DNA-damage inducible transcript 3): ISO from CTD PMID:23499715
- Ddx39b: ISO PMID:11756005
- Dnmt3b: ISO PMID:21864931
- Dock8: IAGP PMID:26363782
- Dock8<m1Ztm>: IAGP PMID:26363782
- Dpp4: ISO PMID:19073764
- Dusp1: IEP PMID:7485483
- E2f1: ISO PMID:15146237; ISS from MouseDO
- E2f2: ISO PMID:15146237
- Edn1: ISO PMID:2198188
- Ednrb: ISO from ClinVar PMID:25741868
- Efl1: ISO from ClinVar PMID:25741868
- Egfr (epidermal growth factor receptor): IEP PMID:2833110
- Eif2ak3: ISO PMID:15483661
- Ets1: ISO PMID:1686010; ISO PMID:1982251
- Ext2: ISO from ClinVar PMID:25741868
- F7: ISO PMID:11146704; ISO PMID:11297753; ISO PMID:15860378; 1 more
- Fads2: treatment, IEP PMID:15589689
- Fas: ISO PMID:19120316; ISO PMID:9254659
- Faslg: IDA PMID:17324464; ISO PMID:16180659; ISO PMID:19120316; 1 more
- Fcgr2a: ISO PMID:17617565
- Fgf21: ISO from CTD PMID:23499715
- Foxo1: ISO PMID:15546000
- Foxp3: ISO from ClinVar PMID:25741868 | susceptibility, ISO PMID:11137992
- Fuca1: ISO PMID:7304074
- G6pd: ISO from ClinVar PMID:1303182; ISO PMID:15914531
- Gad2: ISO PMID:19085183; ISO PMID:19188044; ISS from MouseDO | onset, ISO PMID:18005036 | susceptibility, ISO PMID:19741189
- Gal: IEP PMID:16487586; ISO PMID:16060906
- Galns: ISO from ClinVar PMID:15235041
- Gata4: ISO from ClinVar PMID:20854389
- Gata6: ISO from ClinVar PMID:22158542
- Gatm: ISO from ClinVar PMID:25741868
- Gc: ISO PMID:11239517
- Gh1: IDA PMID:2888037; ISO PMID:3097114; ISO PMID:7298798
- Ghr (growth hormone receptor): ISO PMID:11469393; ISO PMID:12054124
- Gimap5: IAGP PMID:12031988; IAGP PMID:12097339
- Gjb2: ISO from ClinVar PMID:10204859; ISO from ClinVar PMID:10376574
- Glis3: ISO from CTD PMID:19430480
- Gpx3: ISO PMID:16489975
- Gstk1: HEP PMID:23111281
- Gstm1: onset, ISO PMID:16390810
- Gstt1: IEP PMID:23111281
- Hdac1: ISO PMID:22772764
- Hdac2: ISO PMID:22772764
- Hdac3: ISO PMID:22772764
- Hnf1a: ISO from CTD; ISO from OMIM; ISO from ClinVar PMID:10027593; 2 more
- Hp: IEP PMID:20975081; ISO from CTD PMID:16506275 | treatment, IDA PMID:20853098
- Hsd11b2: ISO PMID:11916625; ISO from CTD PMID:16616286; ISO PMID:16616286
- Iapp: ISO PMID:19033417; ISO PMID:19190104
- Ica1: ISO PMID:11751995; ISO PMID:14679103 | onset, ISO PMID:8647206
- Icam1: ISO PMID:19373518 | susceptibility, ISO PMID:16978373
- Ifng: IMP PMID:8977415; ISO PMID:18644830; ISO from CTD PMID:21340626; 1 more
- Igf1: ISO PMID:15356074; ISO PMID:19156625; ISO from CTD PMID:24632065 | severity, ISO PMID:16887362
- Igf2: IEP PMID:11307180
- Igf2r: ISO PMID:15531531
- Igfbp3 (insulin-like growth factor binding protein 3): ISO PMID:15356074 | severity, ISO PMID:16887362
- Il10: ISO PMID:17997340; ISO from CTD PMID:19430480
- Il15: ISO PMID:16098919; ISO PMID:17670937
- Il18: ISO PMID:18359638
- Il19: ISO from CTD PMID:19430480
- Il1a: ISO PMID:12941768; ISO PMID:17953531; ISO PMID:2405400; 1 more
- Il1b: ISO PMID:1797022; ISO PMID:21848584
- Il1r1: ISO PMID:11197691; ISO PMID:7835294; ISO PMID:8911996; 1 more
- Il1rn: ISO PMID:9112337; ISO PMID:9158104
- Il2: ISO PMID:17670937 | onset, ISO PMID:3514237
- Il20: ISO from CTD PMID:19430480
- Il21: susceptibility, ISO PMID:27300756 | treatment, ISO PMID:28711285
- Il21r: ISO PMID:19208913
- Il27: ISO from CTD PMID:19430480
- Il2ra (interleukin 2 receptor subunit alpha): ISO from CTD PMID:17676041; ISO PMID:19119414 | onset, ISO PMID:19106270
- Il2rb: ameliorates, ISO PMID:29367461
- Il6: ISO from CTD; ISO from OMIM; ISO PMID:16960101; 3 more
- Ins2: ISO PMID:15236749; ISO PMID:16552513; ISO from CTD PMID:17151334; 4 more | susceptibility, ISO PMID:20535137 | treatment, ISO PMID:16113600; ISO PMID:16382177; ISO PMID:17284779; 2 more
- Isl1 (ISL LIM homeobox 1): ISO PMID:15161765
- Itga2: ISO PMID:18567821
- Itga4: treatment, ISO PMID:7528925
- Itpr3: ISO from ClinVar PMID:25741868
- Kansl1: ISO from ClinVar PMID:24056718
- Kcnj11: ISO from ClinVar PMID:15448107; ISO from CTD PMID:18025464
- Klrk1: disease progression, ISO PMID:22944096
- Kmt2d: ISO from ClinVar PMID:18414213
- Lgals3: IEP PMID:16600178
- Lipc: ISO PMID:9580247
- Lrsam1: ISO from ClinVar PMID:25741868
- Lta: ISO PMID:11141334; ISO PMID:12622777 | onset, ISO PMID:9342542 | susceptibility, ISO PMID:17989340; ISO PMID:19120272 | treatment, ISO PMID:8242903
- Madcam1: ISO PMID:17827401; ISO PMID:9313747
- Mir126a: ISO PMID:27696070
- Mir146a: susceptibility, ISO PMID:28101643
- Mir155: susceptibility, ISO PMID:28101643
- Mmp9: ISO PMID:23632630
- Mpo: ISO from ClinVar PMID:15108282
- mt-Atp8: susceptibility, ISO PMID:19759059
- mt-Co1: ISO from ClinVar PMID:15647368
- Mthfr: severity, ISO PMID:18774994
- Ncam1: onset, ISO PMID:15714132
- Neurod1: ISO PMID:16357810
- Neurog3: ISO from ClinVar PMID:25741868
- Nf1: ISO from ClinVar PMID:10678181
- Nlrp3: ISO from ClinVar PMID:11687797
- Nog: ISO PMID:21193740
- Nos1 (nitric oxide synthase 1): ISO from CTD PMID:21666113
- Nos2: ISO PMID:19535454; ISS from MouseDO
- Nos3: ISO from CTD PMID:21666113
- Notch4: ISO PMID:19143814
- Pax4: ISO from CTD; ISO PMID:15509590 | susceptibility, ISO PMID:15834548
- Pcsk1: ISO PMID:16938896
- Pdx1: ISO PMID:17383157; ISS from MouseDO
- Plat: ISO PMID:14652638
- Pon1: ISO PMID:17949258
- Ppara: ISO PMID:19472040
- Ppargc1a: ISO PMID:19542201
- Ppbp: ISO PMID:14730686
- Prkcq: ISO from CTD PMID:18978792
- Prrc2a: ISO PMID:15842729 | onset, ISO PMID:10987645
- Prss1: IEP PMID:3833185
- Psmb8: ISO from GAD PMID:15118671
- Psmb9: ISO PMID:11717249
- Ptf1a (pancreas associated transcription factor 1a): ISO from ClinVar PMID:18591390
- Pth: ISO PMID:22777106
- Ptpn22: ISO PMID:15004560; ISO from CTD PMID:21190368 | onset, ISO PMID:21873553 | susceptibility, IAGP PMID:25505293; ISO PMID:20176734; ISO PMID:25513733
- Ptprn: IDA PMID:7568143; ISO PMID:19741189
- Ptprn2: ISO PMID:12419281; ISO PMID:18193190; ISS from MouseDO
- Pura: ISO from ClinVar PMID:25741868
- Ran: ISO PMID:22114719
- Rbfox2: ISO PMID:27239029
- Reg1a: ISO PMID:9564847
- Retn: ISO PMID:15523596
- Rspo1: IEP PMID:30649980
- RT1-Ba: ISO PMID:12021143; ISO PMID:17728790; ISO from CTD PMID:26168013 | onset, ISO PMID:16731854 | susceptibility, ISO PMID:18769865
- RT1-Bb: ISO PMID:10562813; ISO PMID:17728790; ISO from CTD PMID:26168013; 1 more | onset, ISO PMID:20510319 | susceptibility, ISO PMID:20858521
- RT1-Da: ISO PMID:11812739
- RT1-Db1: ISO PMID:20858521; ISO from CTD PMID:26168013 | onset, ISO PMID:20510319 | susceptibility, ISO PMID:12270547
- RT1-Ha (RT1 class II, locus Ha): ISO PMID:7576003
- RT1-Hb-ps1: ISO PMID:7576003
- Runx2: treatment, IEP PMID:31096652
- Scn4a: ISO from ClinVar PMID:1310898
- Sele (selectin E): ISO PMID:18791689
- Serpina7: ISO PMID:1867879
- Serpinf1: ISO PMID:17971181
- Sh2b3: ISO from CTD PMID:30224649 | susceptibility, ISO PMID:21829393; ISO PMID:21873553
- Slc11a1: ISO PMID:16550170; ISO from CTD PMID:16597321; ISO PMID:19768110; 1 more | susceptibility, ISO PMID:15877293
- Slc18a2: IDA PMID:16710474; ISO PMID:19223416
- Slc19a2 (solute carrier family 19 member 2): ISO from ClinVar PMID:19643445
- Slc29a3: ISO from CTD PMID:19336477
- Sod1: ISO PMID:18423055
- Sod2: ISO PMID:18423055
- Srebf2: ISO PMID:18682608
- Stat3: ISO from CTD PMID:25038750
- Stk11: ISO from ClinVar PMID:25741868
- Tap1: ISO PMID:9129974; ISO PMID:9300732; ISO PMID:9458110
- Tap2: ISO PMID:1300236; ISO PMID:17192492
- Tbl1xr1: ISO from ClinVar PMID:28492532
- Tbp: susceptibility, ISO PMID:15381080
- Tf: ISO PMID:22861364
- Tgfb1: ISO PMID:18979373
- Thbd: disease progression, ISO PMID:11738074
- Timp1: ISO PMID:17020653
- Timp2 (TIMP metallopeptidase inhibitor 2): ISO PMID:17020653
- Tlr2: ISO PMID:15699513; ISO PMID:17707128; ISO PMID:18029454; 1 more
- Tlr3: ISO PMID:16029432
- Tlr4: ISO PMID:16728431; ISO PMID:18029454
- Tnf: ISO from CTD PMID:23640034 | susceptibility, ISO PMID:19120272
- Tnfrsf11b (TNF receptor superfamily member 11B): treatment, IEP PMID:31096652
- Tnfsf10: ISO PMID:12882912; ISO PMID:18057577
- Tnfsf11: treatment, IEP PMID:31096652
- Tyk2: ISO from ClinVar PMID:26288847; ISO from CTD PMID:30224649
- Ucp3 (uncoupling protein 3): ISO PMID:18678617
- Ugt1a1: IEP PMID:9841869
- Vav1: IEP PMID:10433093
- Vcam1: ISO PMID:22210567
- Vdr: ISO from GAD PMID:15118671
- Vip: ISO PMID:20309012
- Vwf: IEP PMID:10729383
- Wfs1: ISO PMID:10679252; ISO from ClinVar PMID:11244483; ISO PMID:15056606
- Xylt1: ISO PMID:16759312
- Yy1: IAGP PMID:15234341 | treatment, IEP PMID:15619288
- Zpbp2: onset, ISO PMID:33179336

Genes annotated directly: ISS from MouseDO (10):
- Ifngr2 (interferon gamma receptor 2)
- Mbd2 (methyl-CpG binding domain protein 2)
- Irak3 (interleukin-1 receptor-associated kinase 3)
- G6pc2 (glucose-6-phosphatase catalytic subunit 2)
- Stat4 (signal transducer and activator of transcription 4)
- Senp1 (SUMO specific peptidase 1)
- Tnfsf4 (TNF superfamily member 4)
- Il4 (interleukin 4)
- Sell (selectin L)
- Prf1 (perforin 1)

Shown not to apply (9):
- Wfs1 : no association, ISO PMID:15008830
- Mbl2 (mannose binding lectin 2): no association, ISO PMID:18361935
- Cblb : no association, ISO PMID:14961073; ISO PMID:17209142
- Tlr2 : no association, ISO PMID:17130564
- Tbp : no association, ISO PMID:15850778
- Ccr2 : no association, ISO PMID:12770795
- Ccr5 : no association, ISO PMID:23773920
- Neurod1 : no association, ISO PMID:15047635; ISO PMID:16909454
- Cxcl12 : no association, ISO PMID:14679085

Further genes annotated to more specific terms (6):
- Cdk13 (cyclin-dependent kinase 13)
- Cisd2 (CDGSH iron sulfur domain 2)
- LOC120095693 (small ubiquitin-related modifier 2-like)
- mt-Nd1 (NADH dehydrogenase 1, mitochondrial)
- Myh9 (myosin, heavy chain 9)
- Phkg2 (phosphorylase kinase catalytic subunit gamma 2)
